Organism: Homo sapiens
Source: Enrichr library BioPlex 2017
Set type: proteins that physically interact with the named protein or belong to its complex
Resource: http://bioplex.hms.harvard.edu/

Genes (11):
- BIRC7 (baculoviral IAP repeat containing 7)
- CD44 (CD44 molecule (IN blood group))
- FAM177A1 (family with sequence similarity 177 member A1)
- LGALS8 (galectin 8)
- LYPD3 (LY6/PLAUR domain containing 3)
- MANSC1 (MANSC domain containing 1)
- MBLAC2 (metallo-beta-lactamase domain containing 2)
- MCOLN3 (mucolipin TRP cation channel 3)
- PMEL (premelanosome protein)
- RNF13 (ring finger protein 13)
- VAC14 (VAC14 component of PIKFYVE complex)

Gene set: CLCN7
